PMC3171365 F3
Homo sapiens, Enrichr library PFOCR Pathways 2023

Study: PMC3171365
Set type: genes read from a pathway figure of a published paper
Resource: https://pfocr.wikipathways.org/

Genes (9):
ATR, CCNE2, CCNG2, CDC34, CDKN2A, FANCG, RB1, RBBP8, TP53
